Organism: Homo sapiens
Source: Comparative Toxicogenomics Database

Marker or mechanism genes (4):
- PNPLA3 (patatin like domain 3, 1-acylglycerol-3-phosphate O-acyltransferase): PMID 19946271
- PPARD (peroxisome proliferator activated receptor delta): PMID 27765815
- RBP4 (retinol binding protein 4): PMID 16762690
- SPP1 (secreted phosphoprotein 1): PMID 18703563

Disease: Liver Diseases, Alcoholic
Identifier: MESH:D008108
